GAD Gene-Disease Associations
Organism: Homo sapiens
Source: Harmonizome
Gene-disease associations curated from genetic association studies

## x-linked charcot-marie tooth disease
Genes: GJB1

## adenocarcinoma; neoplasm recurrence, local; stomach neoplasms
disease cluster belonging to disease group cancer (Genetic Association Database)
Genes: CDA, DPYD

## endometrioid and clear cell ovarian cancer
disease cluster belonging to disease group cancer (Genetic Association Database)
Genes: PGR

## renal transplant outcome
disease cluster belonging to disease group renal (Genetic Association Database)
Genes: CCR2

## bile duct neoplasms; cholangiocarcinoma; cholangitis, sclerosing; dna damage;
disease cluster belonging to disease group cancer (Genetic Association Database)
Genes: MYH1, NEIL1

## decreased bone mass in patients
disease cluster belonging to disease group metabolic (Genetic Association Database)
Genes: IL1B

## erythrocyte catalase activity
disease cluster belonging to disease group other (Genetic Association Database)
Genes: CAT, LTA

## lupus erythematosus, systemic; lupus nephritis; nephritis sle; raynaud disease; systemic lupus erythematosus
disease cluster belonging to disease group immune (Genetic Association Database)
Genes: ACE

## coronary disease; myocardial ischemia
disease cluster belonging to disease group cardiovascular (Genetic Association Database)
Genes: ADRB1, ADRB2, VEGFA

## manganism, susceptibility to occupational chronic
disease cluster belonging to disease group other (Genetic Association Database)
Genes: CYP1A1, CYP2D6, GSTM1, GSTT1, NQO1

## progressive renal damage
disease cluster belonging to disease group renal (Genetic Association Database)
Genes: ACE

## abnormalities, multiple; chromosome aberrations; chromosome abnormality; cystic fibrosis; echogenic bowel; fetal diseases
disease cluster belonging to disease group developmental (Genetic Association Database)
Genes: CFTR

## amyloidosis; arthritis, rheumatoid; liver diseases; rheumatoid arthritis
disease cluster belonging to disease group unknown (Genetic Association Database)
Genes: MBL2

## dementia; memory disorders; stroke
disease cluster belonging to disease group neurological (Genetic Association Database)
Genes: APOE

## multiple autoimmune diseases
disease cluster belonging to disease group immune (Genetic Association Database)
Genes: C5, TRAF1

## acute myocardial infarction
Genes: CD14, ESR1, THBD

## body weight; insulin resistance; metabolic syndrome x
disease cluster belonging to disease group metabolic (Genetic Association Database)
Genes: IL6

## duodenal diseases; helicobacter infections; stomach neoplasms
disease cluster belonging to disease group cancer (Genetic Association Database)
Genes: IL10

## dermatitis, atopic; eczema allergic; kaposi varicelliform eruption
disease cluster belonging to disease group immune (Genetic Association Database)
Genes: CRLF2, IL7R, TSLP

## cardiovascular diseases; folic acid deficiency; hyperhomocysteinemia
disease cluster belonging to disease group cardiovascular (Genetic Association Database)
Genes: MTHFR

## cholesteryl ester transfer protein
disease cluster belonging to disease group metabolic (Genetic Association Database)
Genes: CETP

## plasma glucose, basal hepatic glucose and increased insulin release
disease cluster belonging to disease group metabolic (Genetic Association Database)
Genes: ABCB11, G6PC2

## heterozygous haemoglobin s; malaria; sickle cell trait
disease cluster belonging to disease group infection (Genetic Association Database)
Genes: HBB

## arthritis; familial mediterranean fever
disease cluster belonging to disease group immune (Genetic Association Database)
Genes: MEFV

## leptin levels
disease cluster belonging to disease group metabolic (Genetic Association Database)
Genes: LEPR, UCP1

## lipid metabolism, inborn errors; sudden infant death
disease cluster belonging to disease group unknown (Genetic Association Database)
Genes: CPT1A

## alcoholism; carcinoma, hepatocellular; lcc - liver cell carcinoma; liver neoplasms
disease cluster belonging to disease group cancer (Genetic Association Database)
Genes: HFE

## hepatitis c, chronic; liver cirrhosis; liver failure
disease cluster belonging to disease group infection (Genetic Association Database)
Genes: HFE

## acute coronary syndrome; dyslipidemias; hypertension
disease cluster belonging to disease group cardiovascular (Genetic Association Database)
Genes: ITGB3

## myeloproliferative disorders; thrombocytosis
disease cluster belonging to disease group other (Genetic Association Database)
Genes: MPL

